Clarithromycin
Homo sapiens, Harmonizome dataset CTD Gene-Chemical Interactions

The 6-O-methyl ether of erythromycin A, clarithromycin is a macrolide antibiotic used in the treatment of respiratory-tract, skin and soft-tissue infections. It is also used to eradicate Helicobacter pylori in the treatment of peptic ulcer disease. It prevents bacteria from growing by interfering with their protein synthesis. (Chemical Entities of Biological Interest Ontology, CHEBI_3732)

Link: http://ctdbase.org/detail.go?type=chem&acc=D017291
Set type: chemical
Association: gene-chemical associations by manual literature curation
Measurement: association by literature curation

Genes (15):
ABCB11 CKM CXCL8 CYP1A2 CYP3A4 IFNG IL1A IL4 IL6 ITGB4 KCNE2 KCNH2 SLCO1B1 SLCO1B3 TNF
